regulation of neuron migration
Bos taurus, Gene Ontology annotations

Any process that modulates the frequency, rate or extent of neuron migration.

Identifier: GO:2001222
Synonyms: regulation of neuron chemotaxis; regulation of neuronal migration
Parent terms: is a regulation of cell migration
Regulates: regulates neuron migration
Child terms with annotated genes: regulation of motor neuron migration (1); negative regulation of neuron migration (2); positive regulation of neuron migration (10)
Aspect: biological process
Evidence codes: IEA electronic annotation; ISS sequence or structural similarity

Genes annotated directly (3):
- CAMK2B (calcium/calmodulin dependent protein kinase II beta): involved in, ISS
- GPR161 (G protein-coupled receptor 161): involved in, ISS
- VRK1 (VRK serine/threonine kinase 1): involved in, ISS (occurs in cerebral cortex)

Genes annotated directly: involved in, IEA (7):
CAMK2A, PLXNB2, NTNG2, KIF26A, IGSF10, NSMF, NTNG1

Further genes annotated to more specific terms (11):
RAPGEF2, NIPBL, RELN, SHTN1, SEMA6A, ZNF609, DAB2IP, COL3A1, ARHGEF2, ADGRG1, KIF20B
